Phenotype: adhesion: abnormal
Species: Candida albicans SC5314
Database: Candida Genome Database phenotype annotations
Description: Adherence to a substrate in the environment or in a host.

Genes whose perturbation gives this phenotype (4):
- IFF4 (Iff4p): null, homozygous diploid, classical genetics, germ tubes display altered adhesion to plastic PMID:17481864
- PBR1 (Pbr1p): null, homozygous diploid, classical genetics PMID:19798425
- PGA59 (Pga59p): reduction of function, homozygous diploid, classical genetics, defective in amyloid assembly upon adhesion PMID:36697414
- URA3 (orotidine-5'-phosphate decarboxylase): null, homozygous diploid, classical genetics, adhesion to Matrigel or human buccal epithelial cells PMID:11731143
